Organism: Bos taurus
Source: Gene Ontology annotations
Aspect: biological process
Evidence codes: IEA electronic annotation

Genes annotated directly (1):
- TINF2 (TERF1 interacting nuclear factor 2): involved in, IEA

Further genes annotated to more specific terms (17):
POT1, TERF2, CTC1, PTGES3, ATM, EXOSC10, HNRNPA1, TNKS2, DHX36, DCP2, ERCC4, SLX4, ACD, TEN1, NAT10, PIF1, RTEL1

GO term: regulation of telomere maintenance via telomere lengthening
Any process that modulates the frequency, rate or extent of telomere maintenance via telomere lengthening.
Identifier: GO:1904356
Parent terms: is a regulation of telomere maintenance
Regulates: regulates telomere maintenance via telomere lengthening
Child terms with annotated genes: regulation of telomere maintenance via telomerase (13); negative regulation of telomere maintenance via telomere lengthening (13); positive regulation of telomere maintenance via telomere lengthening (6)
